Entorhinal area
Mus musculus, Enrichr library Allen Brain Atlas

Set type: genes expressed above or below the brain average in a brain structure
Resource: http://www.brain-map.org/

Up-regulated or higher (301):
Tut1, Trpc5, Prr23a1, Rxfp1, Zfp92, Tmem38a, Dcn, Ctsg, C1ORF64, Fam124a, Pigw, Sp7, Yme1l1, Dsg2, Pou2af3, Abca8b, Slc27a5, Tbl1x, Grb7, Rspo2, Zbtb10, Letm2, Slc52a2, Mob1a, C4ORF26,
Zc3h12a, C6ORF141, Pth2r, Ntf3, Gosr1, Podnl1, Jag2, Il2rg, Chsy3, Zhx3, Ccdc39, Tnfaip8l3, Ros1, Stx11, Adgrg2, Dcc, Spink5, Bmp4, Ubl4b, Cbln4, Edar, Cdh20, Lysmd4, Mapk7, Topors,
Six1, Nr4a2, Arfgap3, Slc9a4, Ptges3l, C1ORF115, Luzp2, Arid4b, Cyp1a1, Fsd2, Atp10a, CALML5, Exosc6, ZNF449, Aldh1l2, Asgr1, Cdrt4, Anxa7, Wdr18, Exph5, Birc7, Cldn9, Zfp593, Aasdh, Hic1,
Ets1, Fancg, Eeig1, Ckap2, Arl11, Dbt, Mindy4, Fn1, Slc10a7, Aacs, Gpr61, Kif15, Msc, Ypel1, Trim56, Bend7, Pxmp2, Akirin1, Sec22a, Parp14, Nudt14, Bnip3l, Cd44, Col23a1, ZNF648,
Cxxc4, Rcvrn, Rnft2, Plxdc2, Dok2, Mdc1, Ptprg, Cyp8b1, Grm2, Uimc1, Foxd3, Grp, Rgs3, Cdca2, Ccdc148, C16ORF92, Samd7, Myct1, Cd300lb, Mdfic, Clec11a, Ppp6c, Ptcra, Hacd1, Rhbdf1,
Dsc3, Trps1, Usp53, Htr4, Tmc6, Nppc, Rxrb, Hsd17b6, Cdc25b, Vezf1, Ssh1, Senp8, Myo3b, Fam149b, CYP4A22, Nol10, Efl1, Slamf1, Grpr, Adam7, Myo9b, Trpv6, Llgl2, Mapk14, Plin2,
Tmem177, Notum, Zfp64, Itga2b, Zc3h14, Wdsub1, Prpf39, Lrfn4, Myocd, Ccl4, Pde11a, Crim1, Htr1a, Tmem247, Hsh2d, Vsig8, Cd2bp2, Mstn, Ltbp2, C4ORF33, Pias4, Lrwd1, Tgfb3, Lhfpl1, Ffar2,
Cby3, Fsd1l, Samd4b, Irx6, Siglecg, Mmadhc, Lhx2, Barx2, Osgin2, Ntsr1, Casp4, Cobll1, Fgf2, Hc, Tmem245, Btla, Bmal2, Ocrl, Tbx3, Usp13, Sox6, Mucl3, Atg10, Gmip, Kif27,
Xcl1, Sstr1, Srms, Epha3, Dtymk, H13, Os9, Tspan32, Wwtr1, Tmem44, Adcy8, Hsd3b1, Washc3, Cdh2, TCTE3, Rpl3l, PIH1D3, Snx5, Trarg1, Utp14a, Fem1a, Prdm10, Glis1, Prpf38a, Cpt1c,
Hoxc11, Polr2c, Ccn2, Polq, Il1rapl2, Pim2, Ubiad1, Tnnt3, A1cf, Cenph, Dcbld2, Thra, Cdc14a, Chek1, Prss22, Ccn3, Ftsj3, Ppp1r15b, Fgr, Gstm2, Hnrnpul2, Lima1, Irgc, Ager, Fxyd5,
Dppa2, Gdf5, Astl, Dnajb12, Sec16a, Rxrg, Hand1, Vamp4, Cldn1, Ptx3, Tfdp1, Angpt1, Rab43, Sinhcaf, Cav2, Eps8l3, Usp10, Adgra3, Dr1, Slc26a2, Mdp1, Srp14, Tek, Cebpa, Pard3b,
C1ORF116, Dusp4, Prlhr, Cpsf4, Aipl1, Yju2, Fbf1, Afdn, KIAA0101, Cfap52, Tle3, Dzip3, Pik3ap1, Plch1, Chrd, Maco1, Tmem154, Cyba, Aph1a, Ptrh2, Slc17a4, Pcdhb14, Ppp4r3b, Gpr161, Metrnl,
Ctdp1

Down-regulated or lower (300):
Abca2, Abhd4, Acbd3, Acrv1, Acyp2, Adamts10, Adamts5, Adamts1, Adamtsl4, Adcyap1, Aldh1l1, Alms1, Amy2b, Ankfn1, Antkmt, Apeh, Arhgap36, Arhgef1, Arhgef40, Arrdc5, Asb1, Asb9, Atp1b3, Auh, B3galt5, Bbc3,
Bcl2, Bcl2l1, Bmx, Bpnt2, C11ORF65, C14ORF119, C14ORF166, C16ORF52, C17ORF99, C1ql4, C20ORF141, C3ORF20, C6ORF118, C9ORF69, Cacna1c, Cacng4, Ccl11, Ccndbp1, Cd248, Cd82, Cdc37l1, Cebpg, Chat, Chrna3, Clcf1,
Cldn12, Clec14a, Col11a1, Col11a2, Cpsf1, Gip, Ctnnal1, Dclre1b, Dcp1b, Ddc, Ddr1, Ddx19b, Ddx52, Dhrs13, Dlec1, Dnajc5b, Dnmt3b, Dtd1, Dync1h1, Dynlt2b, Efhc2, En1, Enpp4, Ermp1, Esrrg,
FAM127A, Fam169a, Fam3b, Fastkd3, Fbxo3, Fchsd1, Fgf18, Fhip2a, Fkbp9, Foxj1, Frs3, Gabrg1, Gem, Gk2, Glb1l, Glp1r, Glra1, Gmnn, Gnb3, Gng3, Golgb1, Golph3l, Gp2, Gpat3, Gpr75,
Gpx1, Gsx1, H3c8, Hadha, Hadhb, Hapln2, Iah1, Idh2, Ing1, Iqcj, Isl1, Itgb1, Itm2a, Itpkb, Jak3, Kcne3, Kcnj10, Kcnk16, Kctd10, Klf1, Klf7, Klhl32, Klk6, Kpna7, Ldlr,
Lin7c, Lingo4, Lipa, Lmf1, Lonp2, Lpin1, Lrp2bp, Lrrc20, Lrrc3c, Lrrtm2, Lsamp, Ltbp3, Map3k10, Map6d1, Mapk15, Marchf8, Mark4, Mmel1, Mmp7, Mobp, Mrap2, Mrpl19, Mrps15, Mrps5, Mst1,
Musk, Myo1d, Nbas, Ndufc1, Nfatc1, Nfkb2, Nfyc, Nodal, Nog, Nol7, Nova1, Nphs1, Nrip2, Nt5c3, Oasl2, Or13g1, Or2ag1, Or52h1, Or6f1, Or6s1, Osbpl9, Ostc, Papln, Pappa, Pappa2,
Parp12, Parvb, Pcdh11x, Pcgf6, Pcolce2, Pdhb, Pdyn, Per3, Pfdn5, Pfn3, Phactr3, Phactr4, Pik3cg, Pikfyve, Pkn2, Pknox1, Plaat1, Plcb4, Plcd4, Pld5, Plekhh2, Plin4, Plod1, Plp2, Pnma3,
Postn, Ppm1n, Ppp1r27, Ppp4r1, Prc1, Prdx5, Prkca, Prpsap2, Psat1, Ptbp2, Ptx4, Rab11a, Rab13, Rab31, Rarres2, Rasl11a, Rassf8, Rbm27, Rcan2, Recql5, Ric8b, Rnd2, Rnf152, Rnf8, Rpgr,
Rrm2b, Rspo1, Sat1, Scg2, Scrn2, Scrt2, Sec61a1, Septin4, Sertad4, Shox2, Sigirr, SIGLEC8, Slc17a6, Slc1a7, Slc25a15, Slc25a34, Slc27a4, Slc35a3, Slc4a9, Slc5a8, Slc5a9, Slc7a10, Slc8a3, Snrnp48, Sox10,
Spag7, Spats1, Spesp1, Srpk3, Srsf11, Stoml2, Sufu, Sv2c, Tbx2, Tchp, Tcp11x2, Tdrd1, Teddm1a, Tjp3, Tmbim1, Tmco1, Tmem47, Tmx3, Tpcn2, Tpo, Trip4, Trmu, Trnt1, Tspan7, Tsr2,
Ttc39a, Ttyh2, Txndc8, Ube2z, Ubxn2a, Uck2, Ufc1, Usp39, Uts2, Vat1, Vwce, Vwf, Wdfy4, Zbtb5, Zdhhc22, Zfhx3, Zfhx4, Zfp276, Zfp579, ZNF205, ZNF726, Znrf4, Zscan12, Zswim5
